Organism: Homo sapiens
Source: Harmonizome dataset Pathway Commons Protein-Protein Interactions
Set type: interacting protein
Association: protein-protein associations from low-throughput or high-throughput protein-protein interaction data
Measurement: association by data aggregation

Genes (2374):
DNMT1, CHD3, TIMM44, ARAF, PCK2, TNFAIP2, MYL1, MRTO4, SRPK2, CAPRIN1, RPL36AL, MRPS28, CCDC86, ARAP1, IGF2BP2, HSPA6, CAB39L, IQGAP1, VPS35, PRPF31, DTYMK, CCT2, YWHAQ, PSMC4, CSMD2,
ACTA1, PTPN23, IGHM, CKAP5, MRPS16, SMARCAL1, RPS6KA3, KRT14, NUP133, SPTAN1, JUN, AHCY, TDRD5, MRPL16, ALDOA, DGKE, POTEF, DHCR24, PSMC2, GTF2B, EIF3K, CYFIP1, ATP2A2, ECPAS, QARS,
RPL13A, CDK5RAP2, CAPZA1, TFAM, RPLP1, XPO5, AK2, CAMK2D, PRDX1, RGS3, APOE, PGM3, GTF3C4, TSR1, KRT6B, FLG2, PRKAG2, COPE, TRIM29, MSN, MAPK8, ACADM, TMEM33, CPSF7, TGM3,
SSRP1, CALD1, HIRA, SUPV3L1, LRPPRC, HNRNPDL, AZI2, STK3, RPS21, SPTLC1, LIMS1, IGKV1-5, RPF2, ACSL5, UCK2, CPSF6, OGDH, CEP250, CLIC1, CYP4Z2P, ALDOC, ADNP, BRWD1, CLTC, COL8A1,
TNR, SDAD1, SQSTM1, DUS3L, RPS28, NEDD1, EIF3L, PSMA2, PKM, ALDH18A1, USP7, FOXK1, CNOT1, YME1L1, IGKC, WDR11, PECR, EPB41L2, POLR2D, IMPDH2, PUS7, ZNF512B, SF3B4, DNAJB6, PTBP1,
ACTR3, IL16, RASSF5, PNPLA6, ILF3, EXOSC5, PDIA3, PHB1, FHOD1, PSMB1, H2AC7, RPS15, POLD1, HMGA1, AHNAK, RPA3, ARCN1, MRPS18C, RPS6KA6, MRPL40, CALM1, DIRAS2, MSI2, ANXA4, MRPS31,
EFTUD2, EIF5A, KRR1, NOC4L, TNK2, PAK1IP1, MRPS18B, RFC2, SYNCRIP, PICALM, SACK1H, MRPL14, FLNA, TNPO1, ASF1B, TF, YWHAH, HSPA1B, YTHDF1, DLD, BAG2, TOE1, PSIP1, FASN, H2AC6,
VASP, SMCHD1, AGO2, SIK2, NPC1L1, RBM12B, HPSE, NAA15, ZNF510, COPS5, API5, GPRC5A, PDCD6IP, CBS, KRT18, GABRR1, TLN1, FAU, KIF2C, SMARCC1, SMYD4, SEC11C, MAGED1, MPP2, CUL5,
PIN1, CYP2U1, IARS1, ATM, PRKCI, RCN1, PYCR1, SGPL1, LGALS1, MCCC2, NAE1, IGF2BP1, PRPH, RPS4X, WDR45B, PLK1, EXOC3, MACF1, ERCC4, WDR5, GMPS, EIF4G2, DNM1L, YES1, RPL13AP3,
PFKL, RECQL, HARS1, PRXL2A, ADD3, PSMD2, TENM2, EXOSC1, FIP1L1, GTF3C1, IMMT, SHMT2, SMARCC2, NDUFS4, PCM1, RPL17, DHX16, NAA38, UBB, TRIM25, MLF2, COXFA4, TUBB, RBFA, METTL16,
CSTF1, SNRPE, DHX57, NACA, NDUFS1, YTHDF2, ATP5F1A, DHX58, ATG16L1, CSTF2, RPS29, GTPBP4, RPL30, TTLL12, ZNF106, AKAP1, S100A10, MRPL15, LSM14A, S100A14, EPB41, DIP2B, UBA52, PTK2B, BUB3,
MRPS17, SRP14, DAZAP1, DDX55, RDX, ARF1, SSB, POP1, DDR1, HS2ST1, NSUN4, RPS27, POLDIP3, KRT80, SLC25A22, GTF3C2, MTHFD1, SEC23A, PRKG1, EXOSC3, DDX20, EXOSC10, MICU1, THOC2, DLAT,
LUC7L3, POLR2H, NUP205, PLS3, KRT82, WWP2, WDR77, ARHGAP32, ACACA, RPUSD2, HIP1R, NDFIP2, ATP5ME, PYGB, NUDT16, ATP6V1G2, ANXA1, MRPL19, PIAS1, ANKFY1, TXN, NCOA5, ATP1A1, SSBP1, LIN28B,
INTS1, RBMX, XYLT1, ESYT2, GEMIN5, ALDH2, GUF1, STOM, DHX15, NEK1, PPP2R3B, ARG1, MAP3K1, FNIP1, NFKB1, CCT7, KIF20B, OTUB1, TRRAP, SPTBN4, LRP1B, TUBB3, RIMS2, HNRNPL, H1-5,
MRPS11, DICER1, NUP98, SH3RF1, MRPS9, HAX1, KRT24, H1-3, PRP4K, HNRNPH1, SKIC8, KALRN, HNRNPA2B1, PIP4K2A, EPB41L5, KTN1, POFUT2, AARS1, POLR2I, ANXA7, H3C2, CACNA1G, EIF3I, H2BC11, U2AF2,
RBM14, C18orf32, ANP32A, TAF2, ERBIN, DDB2, DOK1, XRN2, GRSF1, DDOST, NUP214, PDHA2, ANP32B, ACOT9, HNRNPA1L2, LMNB1, GNB1, ZC3H4, PCCB, PFKP, IK, NENF, CDK2AP1, PPM1B, HNRNPLL,
CAPNS1, DNAJB2, KRT19, FLCN, UBA1, APOBEC3C, HNRNPAB, RPL19, ZNF703, RBM26, AIFM1, SATB1, TOR1AIP1, SNRPD3, MRPS15, SRSF5, CMBL, AIMP2, FLII, MYO1D, NHERF1, RPS4Y2, BRD10, DNM2, ITGA5,
CLK3, CAVIN1, NBR1, COPS6, RPL4, NSUN2, GRWD1, POLD2, APOBEC3B, CAND1, FEN1, TRPM1, MRPS14, WDR18, NOP14, KANK2, UBE2O, IGHG2, PRMT5, H2BC7, MYO1C, NTPCR, ESD, SMC1A, SEC22B,
BUD31, SDHA, STON2, TCERG1, SRRM2, DNAJB5, TOMM34, GTF3C3, CALCOCO2, SPCS1, LUC7L2, POLR2A, PCBP2, RNMT, EEF1A1, CPSF1, MUC3A, SUCLG2, DHX38, PYCR3, AUH, SPTBN1, TMED2, HP1BP3, PURA,
GANAB, PIK3C2A, RPS5, OBSL1, GLA, GTF3C5, CAPN1, DDX51, CWF19L1, SFPQ, KRT1, NUP188, UBR4, PSMB5, MAP4K4, PAICS, EML4, FAF1, RPS27A, CDK9, XRCC6, RACK1, SNRPD1, TMED9, UBE2M,
PKDREJ, RPS16, SLTM, DRG1, PABPC1, EIF4A3, MAPK14, KRT33B, CLSTN1, CKB, MED1, TRMT6, GSK3B, RRP12, NOP53, EP400, ETV6, HNRNPUL2, ELFN1, CAMK2G, SRPX, ACP1, NUDC, RHOT2, RPS4Y1,
ABCA9, SENP3, TEX2, RPL10L, ATG4A, DECR1, PTPN11, SRSF11, GMDS, RPL23, FBXO32, USP34, CSNK2A2, MUC2, THEM6, GRPEL1, EIF1AX, CPT1A, STOML2, AAK1, CLINT1, NAP1L1, DHCR7, UTP23, ZNF638,
MAP2, RBM34, STAU1, ZC3HAV1, TUBA4A, PUM1, RCC1, RPL28, HSPH1, NEDD4, GYS1, CTSD, ETFA, CHAF1B, TAF15, TRAPPC3, DNAAF4, AP4B1, USP24, LAD1, CAMK1D, ATP6V0A2, KHSRP, DGKH, FCGBP,
GAK, TRIP12, GADD45A, YTHDC2, EXOSC2, KPNB1, MYO18A, TMEM214, PGK1, CNOT11, PEG3, FUS, AKAP11, NEK9, SPATA31H1, SRPK1, PWP1, XKRX, APOB, RASAL3, RBM22, AP2A1, KRT75, UTP14A, ACAT1,
TYMS, PLA2G4A, RSL1D1, MYC, MYCBP2, SYMPK, SNRNP70, DDX18, PREX2, RPL13, DNAJA2, ATG4B, PTGDS, COBLL1, USP39, MSH5, FLOT1, CDK11A, ACTL6A, ULK3, SF1, HYOU1, ERBB2, HSPA5, IQCB1,
SLC25A1, HELLS, PPP1CB, IGSF8, H1-1, CDKN1A, EIF3M, POLR1E, RPS6KA4, FZR1, KYNU, SNRNP27, DIMT1, SDHB, MCF2L, ANP32E, NT5C3B, TUBA3C, PMVK, LMNA, PSMA3, ATP5PO, NUMA1, ITGB1, COASY,
RPL21, LGALS3BP, VPS45, CUL1, GPR158, TPRG1L, ATXN2L, MARK1, SEPTIN9, PADI2, DYRK2, TRMT2A, RPL22, VAPB, GSK3A, ARF5, CAT, CUL3, PRPF19, SLC25A3, EIF2A, ACER3, MCF2L2, RPA1, LYPLA1,
SAMD9L, ARL2, TP53, MPG, HBG1, EIF3D, TPR, ZFR, CNN3, NDUFA2, PSMA6, HSPD1, RUNX1, SLC25A5, TCP1, SNX3, PRKCZ, UBA5, GRB2, STAT5B, SET, NRDC, PLEC, SREK1, DBR1,
PSMA4, DSG1, ABRA, RRBP1, RFC1, G6PD, MDH2, NCCRP1, HSP90AB2P, ZCCHC8, PHGDH, ZC3HAV1L, RAD23B, MIB1, NUAK1, LUZP2, HKDC1, CGGBP1, RPL38, TUFM, CUTA, ZBTB40, ZYX, MDM2, RAB11FIP5,
LRRK2, HEATR1, EIF6, HSD17B4, RPS7, COX6C, GSTK1, IL20RA, PRDX3, APEX1, HSD17B3, H3-3A, LLGL1, ATP5MG, GSN, PPA1, RRP1B, MBNL1, POT1, ARPC5, MSH2, EIF3B, DECR2, DNAH1, AURKB,
ATAD3B, HNRNPA3, DPY30, SLC25A11, KRT15, VCL, FUBP1, CORO1C, XPA, AP3B1, CTBP1, USP48, GARS1, RUVBL1, HSPA7, RPN2, ZFP91, AGO1, LSM7, ITSN2, BPIFC, MYH14, HBA2, LIG3, PUS7L,
GRB7, TCEAL1, TTN, ARRB1, ACTA2, RAP1B, UQCRB, XPOT, CENPV, MCM4, CHTOP, TUBA1B, YARS1, PSMC3, MPHOSPH10, GART, CPOX, MAP3K5, AGFG1, PRKN, MAPRE1, CDC42EP1, RPS3, TRA2B, TRMT112,
FGF1, RPA2, LSG1, SEPTIN2, TERF1, RAE1, ARFGEF2, CLEC11A, PRMT1, RPL32, NELFA, LAMA5, DHRS2, TMPO, PLEKHH1, IDS, RPL7L1, ATP5F1B, PKN1, CCT4, YTHDF3, RPS6KA1, PDHA1, TRAP1, H2AC25,
RAB39A, SEC61A1, PTGS2, TOX4, SHE, PSMB2, HOXA10, RAC1, DSP, RPL10, H2AX, SLC4A5, TPI1, KCTD3, NDUFS3, NPR1, HK2, CYFIP2, PARN, EZR, CCNT1, MGME1, PABPC4, RALY, PTCH2,
FAM91A1, EPB41L1, TJP2, CEP55, TRIM28, RPL35A, ZRANB2, ZC3H7B, SFXN1, PRKACA, PHF5A, PTPRH, RPL31, CDC26, ANKRD30B, NELFB, GFPT1, RPL8, ATP2A3, THOC1, BCLAF1, CELF2, FN1, MELK, VCAM1,
ALKBH7, PALM2AKAP2, SRRT, PDIA4, TRABD2A, TMED7, RNF149, SERBP1, PRDX4, IKBKG, YLPM1, TUBA1A, SEC16A, AP2B1, RPL7A, BAG4, PTGES3, BYSL, TBC1D15, HSP90AA2P, SF3A1, PYCR2, LETM2, PRPF3, TAGLN,
TRA2A, PSMD11, H2AZ2, MYL12B, MRPL41, ESRP2, NMT1, TNRC6B, SLC25A6, PPP3CB, ARHGEF2, NBPF8, PRKCSH, LSM4, KIF2A, DNAJC13, BCAS2, EIF2AK2, VPS4A, CHCHD2, CMAS, STK4, H2BC3, LSM3, H2BC17,
RARS2, NSDHL, SLC25A13, CCT6A, PRDX2, ACTR1B, CHCHD3, EPS15, ZBTB18, OPA1, SRSF4, SART1, H2BC26, CHMP2A, MTHFD2, INPP4B, CYP2C8, DNAJA1, ABAT, H2AZ1, SUB1, GCN1, LAMB2, SCYL2, EIF4ENIF1,
MAST4, PEBP1, FBXO22, CRKL, ALDH1B1, UGDH, RARS1, COL17A1, ARHGEF4, AKAP8, CSTB, RPS26, WASF1, DNAH2, RAB33B, RPL37A, TPM4, DSC1, PPP2CA, TPP1, YARS2, DDX39B, TEX10, PRDX6, CD81,
RCN2, NIPSNAP2, RPS9, TECR, TANK, BUD23, CNOT4, DYNC2H1, IRGQ, TBC1D2B, GPI, KRT13, BCL2L2-PABPN1, USP11, COLGALT1, PIK3CA, GCDH, MRPS27, HNRNPA0, NELFE, CRYBG1, H1-10, DKC1, CELF1, ABCA1,
HNRNPK, DARS2, EXOSC9, ASCC2, ITGA4, CHMP4B, RBM42, RBMXL2, RFX7, EIF3C, FAM120A, UBD, RAD21, RPS20, TSN, LRRC47, EIF4B, SRSF1, STRBP, PARVA, QPCT, RASSF1, NOP16, NOP56, DDX39A,
RANGAP1, DAGLB, PSMD3, UBL5, HDAC2, DDX24, SNX19, BEND5, PFN2, PUF60, IQGAP2, IGF2BP3, PSMD9, ITGAL, SEC61B, RAVER1, UHRF1, BUB1, KRT8, STBD1, SNRNP40, POLB, RANBP1, H3C15, HERC5,
PDCD10, MORF4L2, KIFC1, OBSCN, ARPC3, SERPINB3, MYO1B, MAP3K11, MYBBP1A, SEC31B, EEF2, SMC4, COPB1, NOA1, DMD, LONP1, WBP2, HBE1, TPM3, RTRAF, PALD1, SLC27A2, GTPBP1, ESR1, HNRNPUL1,
FBXL13, MAP4, H2BC12L, AHNAK2, POLR2E, MUC5AC, RCC2, SACS, EWSR1, RTCB, PRKAR1A, ZCCHC3, LGMN, ATP5F1D, UBE2L3, NFATC2IP, LYAR, SNU13, UTRN, RRS1, G3BP2, ENO1, MRPS5, PRR11, EEF1E1,
ROCK1, NME2, ATP5F1C, RPN1, BCAP31, PES1, RALGAPA1, FOXC2, PUS1, NQO2, NIP7, ACTN1, ERP44, HNRNPD, CMSS1, SUPT5H, CTPS1, CLTA, CHTF18, ITCH, RPL24, NXF1, THOC6, RAB7A, MLEC,
RPL7, SSR1, TBKBP1, TUBB8, MLH1, DYNC1H1, EEF1B2, CHD4, RPL23A, SURF4, AKAP8L, GP1BB, RPL26L1, RPTN, CCDC59, MRM1, BRI3BP, RPL29, LARS1, PSMC5, HDHD5, UQCRFS1, NOC3L, GPC6, POLR1A,
AFG3L2, RPS25, LARP1B, MRPS35, CFAP410, RBM15B, CALML5, HACD3, ATIC, TIAL1, NCF4, MTDH, WDR6, SNRPD2, VARS1, HNRNPA1, GYG1, CKAP4, HDAC6, SF3B5, AGPAT1, CIZ1, C1QBP, RBFOX2, RAPGEFL1,
GABARAPL1, SGO2, SLIRP, VTA1, HPRT1, DUT, FRMD6, SMU1, VHL, ACLY, ERI1, RAF1, GLUD1, MCM7, A1CF, MARCKSL1, RBM27, VDAC2, HARS2, CSNK1A1, ZC3H14, AFDN, RBBP4, FERMT2, PIK3R3,
PATL1, EIF3F, COPG1, SNRPG, PSPC1, PHF20, MICU2, XRCC1, SNRPA1, CSTA, MTRF1, POLR3C, SMTN, YBX1, IDH1, SRRM1, WWP1, CAMKK2, UNC80, SRP9, EIF3H, STIP1, PGAM5, SMARCA4, SIK3,
NUFIP2, HNRNPH3, SERPINB2, NUP153, XAB2, BMS1, S100A11, NAV3, DBN1, SLC25A4, EIF2S2, RPS19, DLST, KCNAB1, EIF4A1, PPIP5K2, TMED1, EXOSC4, PARP1, YWHAB, HSP90B1, ARHGAP1, DIS3, CTNND1, GLRX3,
FYCO1, KPNA2, FANCM, MRPL17, UBR5, JUP, WASF2, NUDT1, CAVIN3, PFDN2, ZNF354B, NFIL3, EIF3G, NOB1, TTC9C, AAMP, BMP2K, ZC3H18, RPL3, LSM12, CD2AP, NME1, CDC73, NUP107, TPH1,
SPIN1, FOXK2, SYK, S100A8, NPTX2, TICAM2, RPL15, PDHB, RAD50, NAPA, MFHAS1, CCT3, MSH6, NIPSNAP1, MARK4, EIF4E, H2BC15, ANKHD1, PLA1A, ST6GALNAC6, TFG, PDE4DIP, MIF, MTAP, DDX6,
HSPA4L, SIRT7, PNO1, DDX3Y, ATG3, TMEM160, FXR1, PKN2, RPS10, EEF1D, PNKP, CSE1L, SNRPC, CALR, NDUFS8, MYL12A, SSR4, MRGBP, COPG2, PML, PSMA5, NPLOC4, FAF2, FARSB, RPL36A,
SPR, CS, GNL3, ATP9A, KBTBD6, FUBP3, CCT5, POP5, CBR3, QKI, ELP6, RBM4, KIF3A, YWHAZ, ACSL3, RAB15, DDX17, RBM19, DDX5, PITX2, GMPPA, MAP1S, NEDD8, ABT1, GNB4,
CDSN, FIS1, TK1, ABCB1, MRPL22, MATN4, NDUFB4, PAIP1, NARS1, DOCK7, MMS19, TJP1, THBS1, IKBKE, ACTBL2, SPCS3, DDX21, TUBA1C, ZC3H15, MYL6, RPL37, RBBP7, FARP1, PDXK, HNRNPC,
MAGED2, RPS6, PSMC1, RBM10, PDIA6, RPL18, TSR2, MRPS34, SF3A3, NOLC1, TEFM, GPC4, MACROH2A1, PRPF8, TRIM41, APLP1, KRT7, ACTR2, KDM1A, ACAD9, TMEM109, HNF4A, MVP, DDX23, AQR,
ITGB4, TOP2B, TRIM11, PPP2R2B, SDF4, RPS12, FGFBP1, NDRG1, TCOF1, WDR62, ATG7, SCAP, UBE2NL, AP1G2, DCAF1, RANBP6, FASTKD1, MYH9, PCID2, MYL4, NAP1L4, PPA2, PPP2R1A, ESF1, CDC5L,
PRKAA2, ATAD3A, EPDR1, MRPS26, NKRF, ARNT, CNBP, SNRPB2, EIF4G3, PNN, UBASH3B, LSM6, CDK3, NOM1, TFRC, NIF3L1, EIF3A, ANKRD17, MCM5, C19orf53, PGM2, TMED10, GM2A, UBL4A, PTCD3,
RPS17, DHX36, ALKBH5, POTEKP, BOLA2, DRAP1, FLNC, EIF2S1, EIF3E, GTPBP10, TRIM23, SRSF3, DYNLL1, U2SURP, QPCTL, CHCHD1, PLCD3, H2BC9, PLRG1, NCAPD3, PRPF4, ADAMTS20, SERPINB12, YAE1, CTSA,
RTCA, HSD17B10, AP3D1, SEC24B, ABCD3, TUBB4B, POLRMT, SNRPF, RAG1, GABARAPL2, SMN2, BPTF, TTBK2, SEC24C, MRE11, DES, TUBB6, PSMD1, KRT71, CLTCL1, GFAP, KARS1, SERPINB4, FLNB, RAMAC,
MAP2K6, TMPRSS11A, ARPC4, ATP1A2, EPS15L1, PPP1R10, LIMA1, POLR3A, NQO1, WDR1, RNPS1, NOP2, TUBG1, NOP10, LUZP1, H1-2, TGM1, CSNK1A1L, FZD10, LGALS4, ISG20L2, VAPA, CHERP, AKR7A2, RNF2,
LSM2, CDK5, UNC45A, PARP12, MEMO1, HNRNPCL1, NCOR2, PSMA7, S100A9, MARS1, ANK2, EPN1, RBBP6, H2AC12, LRRC59, IGHA1, FSCN1, DNAJB11, MASP1, CAPZB, HNRNPH2, HNRNPF, TXN2, METTL1, MCM2,
HBZ, DYNC1LI2, TUT4, SF3B1, MRPL43, HIP1, YBX3, SRSF7, RBM3, GPATCH4, GLYR1, NUP210, MATR3, PRKAG1, VAMP8, SEC31A, RAB10, MED14, KLF10, HSPA8, RPRD2, STK33, CSDE1, ARFGAP1, STRAP,
CTTN, KRT9, SHOC2, SMARCB1, FGF3, SMC2, PKP3, TALDO1, CCM2L, ZZEF1, PTRH2, RPL34, FKBP4, KIAA0319, KIDINS220, DENND6B, AIMP1, DDB1, NOP9, CTSH, ICAM1, STAP2, HSPE1, KYAT3, PIP,
CFAP91, SNRNP200, MRPS7, TMEM131L, PPIH, PHF6, NPEPPS, MTFMT, SCAF11, SRSF10, DDX46, NARS2, HNRNPR, ARR3, NAT10, SRPRB, EIF4H, ALYREF, SRSF9, DDX42, SRM, SKIC3, ZNF586, SLC1A3, DDX27,
VSIG8, ELAVL1, CDK4, RXRB, SAR1B, MTREX, NUDT16L1, NCLN, NAIP, HLA-B, PRKCD, ANXA2, H2BC13, ARSB, SLC25A10, EIF5A2, HRNR, TOP1, PRKCA, USP9X, AGRN, SDCBP, CACYBP, DACT1, SAFB,
CCT8, SF3B2, PSMD12, DDX1, TNS2, IDH2, LUC7L, RPS15A, DNAJB12, NSMAF, FRMPD4, TNFRSF18, G3BP1, MRPL23, CNTN5, LBX2, CDV3, VIM, KRT35, FTSJ3, DCD, PPP2R2D, KCTD12, PRRC2A, YAF2,
BZW1, INA, RPL14, SEC24A, PRKRA, SMURF2, DNAJC10, KIF12, PDLIM4, TUBB1, PDF, TAF1, DIAPH1, ZER1, ACTN4, PFN1, EXOSC6, SUPT16H, RUNX2, NUP93, DHX29, CYCS, MPRIP, PPP2CB, ADAMTSL4,
RRM1, NCOA7, IFI16, ACOT8, H2BC5, RPL10A, RAB5C, UBE3C, KRT6A, TIMM50, VDAC1, PLPP2, RPS18, MAMDC2, CHUK, KCNG3, DDA1, AURKA, PPL, INPPL1, PRKAA1, SMAP1, NASP, THRAP3, GNAI3,
H1-4, EIF5, MAT2A, TNPO2, TMOD3, CANX, TRAK1, PCCA, KRT3, FCF1, PIK3R2, C8orf33, PAFAH1B3, THYN1, TMC1, LTV1, LIN7A, PDPK1, MCCC1, IQSEC1, PABPC3, PRKAR2A, RPL11, NCOR1, NPM1,
FERMT3, UBAP2L, ASCC3, TOP2A, PCBP1, BICRA, DPM1, CDC37, ANXA6, SAMHD1, ACSM3, KRT73, FAM151B, UFL1, STK10, SCRIB, PBXIP1, CSN2, HADHB, FTO, ACTG1, KRT76, PDS5B, PLCB3, EEF1A1P5,
AIFM2, RPL26, MRPS23, PSMD4, COA6, RFC4, ALDH9A1, TSLIG3A, SAG, MET, SQOR, DST, NCBP1, VTN, TBL2, POLR2B, SEC13, BACH2, TSLIG2, WIPF1, PLOD3, MYH10, UBE2N, KRT78, PRKAB1,
H4C6, ZNF326, CUL4A, NUP88, H2AC19, OPHN1, GEMIN2, CDK11B, ABCE1, UBTF, MRPL12, PLOD2, ALPK3, CYBA, PIM1, CCDC88C, MAP1LC3A, FASTKD2, RBM17, SUPT4H1, STMN1, TMSB4X, TPM1, EEA1, SUMO3,
TIMM10, ETV3, TARDBP, CAPN5, AKAP7, SLC2A1, SEC11A, POLG2, LSM1, DGKG, SART3, EMG1, EPPK1, SPCS2, CBX3, HEXIM2, RPL36, RUVBL2, MRPS22, P4HA2, CHLSN, ACO2, ERRFI1, PSMC6, AGBL1,
H3-4, HK1, PMS2, HNRNPU, H2AC20, KRT2, DENND3, FBL, MYL6B, PNP, CAMSAP3, EIF5B, RAC2, CWF19L2, UTP3, ACACB, DOK7, NUP160, SLFN5, CTSB, LDHAL6A, LDHB, GNB1L, POLR3E, PTBP3,
KRT27, EIF3CL, CLPB, PSMD13, PPIG, MPP3, PAN2, GOLGB1, MCM3, POTEE, PSMB6, NONO, KCNAB2, MARK3, AGO3, SOX15, CCDC124, IPO7, H2BC12, MAP1A, PELP1, LLGL2, ABCC3, SRSF6, LARP4,
YWHAE, ECH1, PPIL1, DR1, CNP, BCKDHA, HSDL2, PGD, HUWE1, XRCC5, NUDT21, LACTB, NISCH, XPO1, VPS51, PPT1, RAN, VARS2, H2AC14, SRSF2, RRP1, PYGL, BAHCC1, SNAP29, RPL18A,
RO60, HAT1, RPL6, PAIP2, DLX4, RPL27, LDHA, PHF3, PRPF6, CSF1, PSME3, KLHL12, RBM39, RPS24, GALK1, C4A, LARP4B, INSM1, FMR1, TNK1, CARM1, DNAJC9, CAD, PIAS2, SEPTIN7,
RPS19BP1, BLVRB, OTUD4, SHANK2, UBC, CROCC, ASF1A, PSMB4, FXR2, SLC25A23, TSLIG3B, DDX54, IPO5, DNAH3, DSG4, ETF1, DDX28, POLR1G, SYCP2, DCUN1D1, TRMT61A, PGGT1B, PUM3, RPSA, SBNO2,
RPS23, SEPTIN11, H2AC13, LSM14B, RBM12, PDCD6, ABHD16A, POLG, SMC6, ERLIN1, WDR36, EEF1G, AGR2, SLK, KCNH2, RPS14, SEC23B, CSNK2B, MIDEAS, MRPL9, RPS8, PSMA1, RBM28, MDN1, POLD3,
KHDRBS1, PLOD1, POLR3D, DUSP15, CEP170, BAG3, ASS1, HSPB1, DAP3, DSC2, RANBP2, PRKAB2, CFL1, LARP1, MACROD1, COPA, FER, MAP7D1, EEF1A2, SRPRA, RPS3A, PYM1, MRPS12, LAS1L, RAB1A,
ZNF541, MAX, HDLBP, WDFY3, CDC42, DHX9, ACTB, MCTP2, PPM1A, ADD1, EGFR, DCPH1, STK38L, GAPDH, DHX30, IL1B, FKBP1A, MRPS2, AKAP5, SNRPA, MAP3K7, POLR1C, DYNC1I2, GTF2E2, MSH3,
RBM4B, HDAC1, TMX1, DDRGK1, SOX5, MTHFD1L, KRT6C, GUCY2F, MAGOH, SUCLG1, ERH, PRRC2C, TIA1, PKP1, H2AJ, HMGB2, EPRS1, MGST1, PIGK, ZC3H11A, HADHA, APRT, GPKOW, ARID5B, LGALS7B,
GOLGA7, IST1, COPB2, S100A16, MRPL18, PRKAR2B, PSMD6, AGK, CDK2, POF1B, POP4, EIF4EBP1, DGKZ, PRG4, DTD1, SETX, GVINP1, COQ8A, DPM3, HSP90AB1, USP36, GAR1, NAT1, CPSF3, HBG2,
KRT16, KRT4, P4HB, GABARAP, ATP5PB, TUBGCP3, AKAP9, TRIM45, HCFC2, EBNA1BP2, SRI, VCP, LCN12, MRTFA, GEMIN4, SND1, CBL, TAGLN2, POLR2C, SLC3A2, PRKAR1B, SELENBP1, POLDIP2, PPID, PPP1CC,
UPF1, MAGI1, ESYT1, RPS13, ACAA1, DNAH8, KLB, DNAJB1, PGAM2, MRPL11, ZFHX3, MEPCE, AGL, CUL2, AJAP1, KRT17, CDKN2AIP, ACOX1, MPO, KDELR2, CIRBP, PABPN1, FNTA, ZNF740, LLPH,
YBEY, IMP3, CLPX, YWHAG, FOSL2, DCXR, MED12L, GOT1, ATP6V1D, TFPI, S100A7, HNRNPM, TBK1, PIK3CB, THUMPD1, CDK1, LOX, SNRPB, NEFH, TKT, BRIX1, CBFB, IGF2R, UTP18, GNB2,
SMAD6, F8, CTR9, HOXB5, CSTF3, SAFB2, SIPA1L3, FARSA, F7, LYZ, DDX50, IQGAP3, MARCKS, TENM3, RAB35, GTF2E1, SERPINB13, VPS13D, ALDH8A1, IGHG1, DHX8, RCBTB1, HADH, PACS1, ACTC1,
MAGEB10, KRT77, RPLP0, LIN7C, DPF2, USP10, LYPLA2, HMGB1, PCNA, SIN3A, ASNS, PTP4A2, ACTG2, NELFCD, SLC39A7, ASAH1, DEK, TARS2, AZGP1, HSPA9, MOV10, OAT, PRMT3, CSNK2A1, KRT31,
SF3B3, H1-0, TUBB2A, STK38, PPIL4, ARID4B, MARK2, HTATSF1, PCBD1, LANCL1, KRT10, DDX56, RAP2C, HEXIM1, HSPA1L, PRPF39, SARS1, H2BC14, ANLN, PKP2, LRRC15, HSPA4, SERPINF1, ENO2, EMD,
CNDP2, LBR, DYNC1LI1, NSRP1, NUP155, RPL35, ALB, PPP1CA, DGAT2L7P, SERPINH1, PPIA, CPNE8, MOGS, ZNF787, ABCF1, AMPD1, KRT5, RFC3, KEAP1, AHSA1, FAR1, RPL5, EIF4G1, RPL12, DNAJC7,
HMGB3, MCM6, EHHADH, GSTP1, ATP5PD, MYO6, ARRB2, PRKDC, MAP1B, CPSF2, MRPL48, SPATS2L, PSMD5, FAM117B, OXSR1, RPS27L, CCAR1, NKAP, NUCLEOLIN, PKLR, NOC2L, TRIM56, SCN1A, EPC1, GOLGA2,
SLX9, KRT85, H2BC21, NUSAP1, NOMO2, ZNFX1, ALDH3A2, EDC4, SFN, RAB3GAP2, DDX47, STXBP5, TIMM21, GTF2I, RFC5, DARS1, RPLP2, DDX3X, PRH2, H2BC18, PIK3R1, HEBP2, KMT2A, TDP1, AP2S1,
TFB2M, PRPF38B, RPP30, TRIM21, RPS11, PCMT1, DNAJB8, RNASEH1, HEBP1, RBM15, H2AC4, MTPN, MKI67, SF3A2, RAP2B, MAPKAPK2, GNL2, HSP90AA1, TARS1, SMARCA5, DYNLRB1, PI4KA, GNB3, MAGT1, SCAF4,
TNIK, TSLIG3C, CUL4B, TDG, ADAR, ME2, AP2M1, IRS4, PEF1, ISY1, NOP58, PEG10, BANF1, ILF2, RPP38, RPL27A, TP53BP1, CTCF, PHB2, ASPH, SYNE1, EIF2S3, EIF4EBP3, U2AF1

Gene set: RPS2
ribosomal protein S2. Ribosomes, the organelles that catalyze protein synthesis, consist of a small 40S subunit and a large 60S subunit. Together these subunits are composed of 4 RNA species and approximately 80 structurally distinct proteins. This gene encodes a ribosomal protein that is a component of the 40S subunit. The protein belongs to the S5P family of ribosomal proteins. It is located in the cytoplasm. This gene shares sequence similarity with mouse LLRep3. It is co-transcribed with the small nucleolar RNA gene U64, which is located in its third intron. As is typical for genes encoding ribosomal proteins, there are multiple processed pseudogenes of this gene dispersed through the genome. [provided by RefSeq, Jul 2008] (NCBI Entrez Gene Database, 6187)
Link: http://www.ncbi.nlm.nih.gov/gene/6187
